Disease: familial hemiplegic migraine 2
Species: Danio rerio
Database: Alliance of Genome Resources disease annotations
Description: A familial hemiplegic migraine that has material basis in heterozygous mutation in ATP1A2 on 1q23.2.
Identifier: DOID:0111182
Synonyms: Familial Hemiplegic Migraine, Type 2; FHM2; MHP2
Parent terms: is a familial hemiplegic migraine
Evidence codes: IEA electronic annotation

Associated genes (1):
- atp1a2a (ATPase Na+/K+ transporting subunit alpha 2a): implicated via orthology, IEA based on ATP1A2 (Hsa), Atp1a2 (Mmu)
